# Breast_Huper07_66genes_BasalCells

Organism: Homo sapiens
Source: GeneSigDB
Tissue: Breast
Study organism: Human
Platform: affy_U133A
Source paper: PMID 17409405, Table1a1

Table 1a. Genes most differentially expressed in basal cells

Genes (54):
- JAG1 (jagged canonical Notch ligand 1)
- FABP5P11 (fatty acid binding protein 5 pseudogene 11)
- PTPRZ1 (protein tyrosine phosphatase receptor type Z1)
- DSC3 (desmocollin 3)
- CA12 (carbonic anhydrase 12)
- P3H2 (prolyl 3-hydroxylase 2)
- CXCL14 (C-X-C motif chemokine ligand 14)
- SERPINE2 (serpin family E member 2)
- PDPN (podoplanin)
- S100A7 (S100 calcium binding protein A7)
- IL1B (interleukin 1 beta)
- AQP3 (aquaporin 3 (Gill blood group))
- GPX2 (glutathione peroxidase 2)
- FEZ1 (fasciculation and elongation protein zeta 1)
- MMP10 (matrix metallopeptidase 10)
- PTHLH (parathyroid hormone like hormone)
- MFAP5 (microfibril associated protein 5)
- ITGA6 (integrin subunit alpha 6)
- FLRT3 (fibronectin leucine rich transmembrane protein 3)
- KRT6A (keratin 6A)
- AKR1C2 (aldo-keto reductase family 1 member C2)
- PKP1 (plakophilin 1)
- S100A9 (S100 calcium binding protein A9)
- SLPI (secretory leukocyte peptidase inhibitor)
- TRIM29 (tripartite motif containing 29)
- SPRR1B (small proline rich protein 1B)
- RHCG (Rh family C glycoprotein)
- SERPINB5 (serpin family B member 5)
- LGALS7B (galectin 7B)
- S100P (S100 calcium binding protein P)
- NDRG1 (N-myc downstream regulated 1)
- DSG1 (desmoglein 1)
- S100A2 (S100 calcium binding protein A2)
- TP63 (tumor protein p63)
- CSTA (cystatin A)
- AC110814.1
- IVL (involucrin)
- SPRR1A (small proline rich protein 1A)
- SFN (stratifin)
- SDC1 (syndecan 1)
- KRT75 (keratin 75)
- GJA1 (gap junction protein alpha 1)
- S100A8 (S100 calcium binding protein A8)
- IL1A (interleukin 1 alpha)
- DST (dystonin)
- HTRA1 (HtrA serine peptidase 1)
- PI3 (peptidase inhibitor 3)
- KRT16 (keratin 16)
- GJB5 (gap junction protein beta 5)
- SLC39A6 (solute carrier family 39 member 6)
- POSTN (periostin)
- AMIGO2 (adhesion molecule with Ig like domain 2)
- PTGES (prostaglandin E synthase)
- CLCA2 (chloride channel accessory 2)
